AP-2 adaptor complex binding
Canis lupus familiaris, Gene Ontology annotations

Binding to an AP-2 adaptor complex. The AP-2 adaptor complex is a heterotetrameric AP-type membrane coat adaptor complex that consists of alpha, beta2, mu2 and sigma2 subunits and links clathrin to the membrane surface of a vesicle. In at least humans, the AP-2 complex can be heterogeneric due to the existence of multiple subunit isoforms encoded by different alpha genes (alphaA and alphaC).

Identifier: GO:0035612
Parent terms: is a protein-containing complex binding
Aspect: molecular function
Evidence codes: IBA biological aspect of ancestor; IEA electronic annotation

Genes annotated directly (3):
- AAK1 (AP2 associated kinase 1): enables, IBA; IEA
- BMP2K (BMP2 inducible kinase): enables, IBA
- OTOF (otoferlin): enables, IBA; IEA

Genes annotated directly: enables, IEA (4):
- HIP1 (huntingtin interacting protein 1)
- LDLRAP1 (low density lipoprotein receptor adaptor protein 1)
- LMBRD1 (LMBR1 domain containing 1)
- TBC1D5 (TBC1 domain family member 5)
